Compound: Anidulafungin
Species: Homo sapiens
Database: DSigDB
Evidence: approved drug, PubChem bioassay activity

Targets (1):
- CYP2C8 (cytochrome P450 family 2 subfamily C member 8): IC50 12.0 uM
